microRNA set: monoatomic anion transmembrane transporter activity (GO:0008509)
Species: Homo sapiens
Database: miEAA, GO Annotations indirect mature

microRNAs (108):
hsa-miR-7853-5p hsa-miR-486-3p hsa-miR-504-3p hsa-miR-143-5p hsa-miR-4454 hsa-miR-378a-5p hsa-miR-3672 hsa-miR-373-5p hsa-miR-92a-3p hsa-miR-1244 hsa-miR-625-5p hsa-miR-217-5p hsa-miR-616-5p hsa-miR-6870-5p hsa-miR-8055 hsa-miR-4716-5p hsa-miR-6836-5p hsa-miR-129-5p hsa-miR-802 hsa-miR-193b-5p hsa-miR-6790-3p hsa-miR-484 hsa-miR-6821-3p hsa-miR-34a-5p hsa-miR-1296-3p
hsa-miR-4525 hsa-miR-6825-5p hsa-miR-4434 hsa-miR-6769b-3p hsa-miR-3135b hsa-miR-4784 hsa-miR-4447 hsa-miR-509-3-5p hsa-miR-765 hsa-miR-371a-5p hsa-miR-4418 hsa-miR-4781-3p hsa-miR-4524a-3p hsa-miR-197-3p hsa-miR-130b-5p hsa-miR-6727-3p hsa-miR-509-5p hsa-miR-372-5p hsa-miR-944 hsa-miR-6499-3p hsa-miR-455-3p hsa-miR-4723-5p hsa-miR-3652 hsa-miR-4755-3p hsa-miR-6501-5p
hsa-miR-449b-5p hsa-miR-367-5p hsa-miR-1275 hsa-miR-449a hsa-miR-615-3p hsa-miR-548s hsa-miR-8087 hsa-miR-1224-3p hsa-miR-4665-5p hsa-miR-371b-5p hsa-miR-4423-5p hsa-miR-4691-3p hsa-miR-6843-3p hsa-miR-1205 hsa-miR-6807-3p hsa-miR-6131 hsa-miR-1182 hsa-miR-16-5p hsa-miR-4435 hsa-miR-6132 hsa-miR-588 hsa-miR-3663-5p hsa-miR-4723-3p hsa-miR-330-3p hsa-miR-7111-5p
hsa-miR-5698 hsa-miR-6722-3p hsa-miR-7109-5p hsa-miR-7111-3p hsa-miR-5010-5p hsa-miR-7106-5p hsa-miR-4688 hsa-miR-1909-3p hsa-miR-3926 hsa-miR-4430 hsa-miR-744-3p hsa-miR-105-5p hsa-miR-4524b-3p hsa-miR-1253 hsa-miR-6743-5p hsa-miR-3150b-3p hsa-miR-3187-3p hsa-miR-1306-5p hsa-miR-4516 hsa-miR-4701-5p hsa-miR-5703 hsa-miR-4753-3p hsa-miR-3183 hsa-miR-1267 hsa-miR-4472
hsa-miR-122-5p hsa-miR-6812-3p hsa-miR-5193 hsa-miR-194-3p hsa-miR-6835-3p hsa-miR-6848-3p hsa-miR-6864-3p hsa-miR-34c-5p
